Disease: X-linked congenital hydrocephalus
Species: Homo sapiens
Database: Rat Genome Database disease ontology annotations
Description: A congenital hydrocephalus that has material basis in homozygous mutation in the L1CAM gene on chromosome Xq28. Additional features include stenosis of the aqueduct of Sylvius, adducted thumbs, spastic paraparesis and impaired intellectual development.
Identifier: DOID:0070686
Synonyms: HSAS; HSAS1; HYCX; hydrocephalus due to aqueductal stenosis; hydrocephalus due to congenital stenosis of aqueduct of sylvius; hydrocephalus, X-linked
Parent terms: is a congenital hydrocephalus; is a X-linked recessive disease
Child terms with annotated genes: X-Linked Hydrocephalus, with Congenital Idiopathic Intestinal Pseudoobstruction (1)
Evidence codes: EXP inferred from experiment; IAGP association of genotype and phenotype; ISO sequence orthology

Genes annotated directly (1):
- L1CAM (L1 cell adhesion molecule): EXP from CTD PMID:7920659; IAGP from ClinVar; IAGP from OMIM; 10 more
